GO term: positive regulation of DNA-templated transcription initiation
Species: Escherichia coli K-12
Database: Gene Ontology annotations
Description: Any process that activates or increases the frequency, rate or extent of DNA-templated transcription initiation.
Identifier: GO:2000144
Synonyms: positive regulation of DNA-dependent transcription, initiation; positive regulation of DNA-templated transcription, initiation; positive regulation of initiation of DNA-dependent transcription; positive regulation of transcription initiation, DNA-dependent
Parent terms: is a positive regulation of DNA-templated transcription; is a regulation of DNA-templated transcription initiation
Regulates: positively regulates DNA-templated transcription initiation
Aspect: biological process
Evidence codes: IDA direct assay; IEP expression pattern; IMP mutant phenotype

Genes annotated directly (13):
- argR (DNA-binding transcriptional dual regulator ArgR): acts upstream of or within, IMP PMID:12003934
- baeR (DNA-binding transcriptional activator BaeR): acts upstream of or within, IDA PMID:12107134
- cecR (DNA-binding transcriptional dual regulator CecR): acts upstream of or within, IDA PMID:27112147
- csgD (DNA-binding transcriptional dual regulator CsgD): acts upstream of or within, IMP PMID:8817489
- decR (DNA-binding transcriptional activator DecR): acts upstream of or within, IDA PMID:27435271
- fhlA (DNA-binding transcriptional activator FhlA): acts upstream of or within, IDA PMID:8034728
- lldR (DNA-binding transcriptional dual regulator LldR): acts upstream of or within, IMP PMID:18263722
- mntR (DNA-binding transcriptional dual regulator MntR): acts upstream of or within, IEP PMID:21908668
- nhaR (DNA-binding transcriptional activator NhaR): acts upstream of or within, IMP PMID:1316901
- norR (DNA-binding transcriptional dual regulator NorR): acts upstream of or within, IDA PMID:16193057
- sdiA (DNA-binding transcriptional dual regulator SdiA): acts upstream of or within, IDA PMID:1915297
- slyA (DNA-binding transcriptional dual regulator SlyA): acts upstream of or within, IDA PMID:28073397
- yhaJ (DNA-binding transcriptional activator YhaJ): acts upstream of or within, IDA PMID:27713734
